# autosomal recessive intellectual developmental disorder 1

Organism: Mus musculus
Source: Alliance of Genome Resources disease annotations
Evidence codes: IEA electronic annotation

An autosomal recessive intellectual developmental disorder that has material basis in homozygous mutation in the gene encoding neurotrypsin (PRSS12) on chromosome 4q25.

Associated genes (1):
- Prss12 (serine protease 12 neurotrypsin (motopsin)): implicated via orthology, IEA based on PRSS12 (Hsa)

Identifier: DOID:0081177
Synonyms: intellectual disability, autosomal recessive 1; mental retardation, autosomal recessive 1; MRT1
Parent terms: is a autosomal recessive intellectual developmental disorder
